immunodeficiency 62
Danio rerio, Alliance of Genome Resources disease annotations

A B cell deficiency characterized by onset late in the first decade of life of recurrent upper and lower respiratory infections, impaired antibody response to vaccination, low levels of circulating memory B cells, and almost undetectable antibodies that has material basis in homozygous or compound heterozygous mutation in the ARHGEF1 gene on chromosome 19q13.2.

Identifier: DOID:0111991
Synonyms: ARHGEF1-RELATED CONDITION; IMD62
Parent terms: is a autosomal recessive disease; is a B cell deficiency
Evidence codes: IEA electronic annotation

Associated genes (2):
- arhgef1 (Rho guanine nucleotide exchange factor 1): implicated via orthology, IEA based on ARHGEF1 (Hsa)
- arhgef2a (Rho/Rac guanine nucleotide exchange factor 2a): implicated via orthology, IEA based on ARHGEF1 (Hsa)
